WDR26
Homo sapiens, Harmonizome dataset Pathway Commons Protein-Protein Interactions

WD repeat domain 26. This gene encodes a member of the WD repeat protein family. WD repeats are minimally conserved regions of approximately 40 amino acids typically bracketed by gly-his and trp-asp (GH-WD), which may facilitate formation of heterotrimeric or multiprotein complexes. Members of this family are involved in a variety of cellular processes, including cell cycle progression, signal transduction, apoptosis, and gene regulation. Two transcript variants encoding two different isoforms have been found for this gene. [provided by RefSeq, Jul 2008] (NCBI Entrez Gene Database, 80232)

Link: http://www.ncbi.nlm.nih.gov/gene/80232
Set type: interacting protein
Association: protein-protein associations from low-throughput or high-throughput protein-protein interaction data
Measurement: association by data aggregation

Genes (393):
LBR, RBFA, PIP4K2C, ARMC8, POLR3H, LYAR, NUP98, ZRANB2, CLTA, COPS6, DDX19B, BOLA2, POLR1B, SKP1, EIF2AK4, POLR3B, HNRNPA1, PRKD2, UFD1, SPIN1, SETD1A, RPL14, AGGF1, SART1, PRIM1,
BRWD1, EPB41L1, TRIM28, GPATCH8, SNRPB, CS, HNRNPD, GNB1, POLA1, EGFR, ARRB1, BCLAF1, CSNK2A2, THRAP3, ARHGEF6, RBM8A, RBM10, UBXN7, UBD, POLR3A, KLHDC2, CWC22, MYO1C, ECPAS, CALM1,
MYL6, ENY2, BIRC2, HNRNPR, SPTBN1, DPY30, ERH, CAPN1, HSPA1L, CTNND1, RAE1, DCAF7, SF3A3, HNRNPA0, DTL, TLE2, GRWD1, FAF2, MYH9, AP3S1, UBR2, MYCBP2, HNRNPC, OBSL1, P4HB,
ALYREF, AMFR, COPRS, SRRM2, IGF2BP1, SF3B2, HNRNPH2, SNW1, DYNLL1, WDR6, UBB, YWHAQ, PPP2R2D, NONO, PRMT1, MAPK3, RPL28, FBL, CTTN, SAG, MAPK1, RPS3, TUBA8, WDR75, CAPZA1,
NUCLEOLIN, POLA2, ANXA2, RPL15, PPM1B, YBX1, MPST, PRKAG1, RANGAP1, HSPA1B, GAPDH, HNRNPK, ACTB, HSPA12A, PABPC4, AP3B1, UBA52, KIF11, CAPZA2, RANBP9, HTATSF1, C1orf35, BARD1, VIM, RANBP10,
C1QBP, RPLP2, TLE3, NUMA1, ZC3H18, SKIC8, HSPA8, NPM1, PRKD3, SRRM1, WDR76, CPNE1, POTEKP, KANK1, CSNK1D, H1-1, TAB1, PRIM2, RPS6, SOX2, NAP1L1, DDX3X, H2BC17, MLLT3, GSN,
RPS15A, ACTBL2, TSG101, PIP4K2B, SCOC, RPL22, H1-10, USP12, SSBP3, CLIC1, CLNS1A, DCD, IPO9, CFL1, CSNK2B, UBR5, CUL1, GID8, SPINDOC, AP3D1, KLHL22, RBBP5, KLHDC3, NAF1, PRKAA2,
USP46, SFPQ, CTPS1, DBN1, CSNK1A1L, FASN, HSP90AB1, SCML1, VPS35, HSP90B1, DHX15, KCNAB1, ELOB, SF3A2, CHM, TUBA4A, VHL, PABIR2, RAB11FIP5, POC1B, NAA10, PNN, TMOD3, KBTBD7, MTA2,
ARPC5L, NUP42, TAF2, RPL7, RPLP0, PPP2R1B, H2AC21, POLR1A, CTNNA1, SDC3, SNRPD2, FBXW11, FAF1, CKAP4, EEF1A2, RPS15, ELOC, DCAF1, YWHAH, BRWD3, YWHAE, CSNK2A1, G3BP2, RPS8, XRCC5,
MCM3, SNRPD1, RPL18, TJP1, RPL6, POLR3E, NUP93, ZNF687, RBX1, TUBB2A, MYH10, WDR24, NOLC1, EPB41L2, YWHAB, VANGL1, DGKE, EIF4B, HNRNPU, DDB2, WDR59, AASDHPPT, NUP214, ARR3, RPS7,
MIOS, CDK13, ACTG2, ACIN1, PFKFB3, TUBB4B, COPS8, LIMA1, HDAC2, PKM, SEH1L, KLHL12, MAP1B, EPB41L3, HNRNPH1, DKC1, CLTB, RPS13, RPS24, HBS1L, NUP88, UBC, TJP2, TUBB3, CREB1,
DDB1, RPL3, CUL4A, SNRNP40, TLE1, CUL2, CHUK, RPL31, SPIN3, RNPS1, EEF2, CUL4B, RPS3A, ILF3, CADM1, SPTAN1, COP1, NOP10, ARRB2, PRP4K, KLHL13, RPLP1, WDR82, STK38, RB1CC1,
RPL21, CAMK2D, CWC27, NUP188, SF3B3, PPP2R1A, PRMT5, LGALS3BP, GNG2, TOPORS, UBR1, HNRNPM, LEO1, CDC37, AP2A1, PPP1R12A, EIF2B4, TCOF1, DGKZ, MOB1A, SF3A1, PTBP1, RPN2, TUBA3C, POLR1F,
ULK2, RPS17, DYNC1H1, RPL7A, PPM1A, MAPK6, AP3M1, NKTR, PYCR3, ARHGAP21, ATE1, TUBA1A, RPS26, CDK3, PRKAB1, TSR1, WDR11, PNO1, PRKAA1, EFTUD2, ZBTB35, SDHA, ATAD3A, SCYL2, FLNA,
TRPV4, GLRX3, YBX3, TUBB4A, RPL12, PLA2G12A, PRKAG2, HNRNPA2B1, EIF2B2, UBR4, KCMF1, WDR77, PLK1, XRCC6, CUL3, HNRNPF, HSPA5, PLCB2, PABPC1, GLDC, SAP18, MAGED4, SF3B1, PRKAB2, NUP62,
SMU1, NOP56, DDX1, UBE2O, YWHAG, ATG13, RPS19, PIP4K2A, TUBA1C, CCT6A, AP2B1, PPP5C, PABPC3, WDR5, WDR5B, PJA2, CDK7, SERBP1
